invadopodium
Homo sapiens, miEAA, miRPathDB GO Cellular component mature

microRNAs (7):
hsa-miR-133a-3p, hsa-miR-184, hsa-miR-192-5p, hsa-miR-215-5p, hsa-miR-3126-5p, hsa-miR-4489, hsa-miR-6875-5p
